# chromosome 16p11.2 deletion syndrome, 593-kb

Organism: Rattus norvegicus
Source: Alliance of Genome Resources disease annotations
Evidence codes: IEA electronic annotation

A chromosomal deletion syndrome characterized by language delay and mild intellectual disability that has material basis in partial deletion of a contiguous 593-kb region of chromosome 16p11.2 (chr16:29.5-30.1 Mb).

Associated genes (32):
- Rph3a (rabphilin 3A): implicated via orthology, IEA based on Rph (Dme)
- Aldoc (aldolase, fructose-bisphosphate C): implicated via orthology, IEA based on Aldo (Dme)
- Ypel4 (yippee-like 4): implicated via orthology, IEA based on Ypel (Dme)
- Tnfaip1 (TNF alpha induced protein 1): implicated via orthology, IEA based on CG10465 (Dme)
- Mapk1 (mitogen activated protein kinase 1): implicated via orthology, IEA based on rl (Dme)
- Tlcd3b (TLC domain containing 3B): implicated via orthology, IEA based on CG17841 (Dme)
- Doc2b (double C2 domain beta): implicated via orthology, IEA based on Rph (Dme)
- Kctd10 (potassium channel tetramerization domain containing 10): implicated via orthology, IEA based on CG10465 (Dme)
- Cdipt (CDP-diacylglycerol--inositol 3-phosphatidyltransferase): implicated via orthology, IEA based on Pis (Dme)
- Ypel3 (yippee-like 3): implicated via orthology, IEA based on Ypel (Dme)
- Taok3 (TAO kinase 3): implicated via orthology, IEA based on Tao (Dme)
- Asph (aspartate-beta-hydroxylase): implicated via orthology, IEA based on Asph (Dme)
- Doc2a (double C2 domain alpha): implicated via orthology, IEA based on Rph (Dme)
- Taok2 (TAO kinase 2): implicated via orthology, IEA based on Tao (Dme)
- Tbx6 (T-box transcription factor 6): implicated via orthology, IEA based on Doc3 (Dme)
- Tlcd3a (TLC domain containing 3A): implicated via orthology, IEA based on CG17841 (Dme)
- Kif3c (kinesin family member 3C): implicated via orthology, IEA based on Klp68D (Dme)
- Coro1a (coronin 1A): implicated via orthology, IEA based on coro (Dme)
- Mapk3 (mitogen activated protein kinase 3): implicated via orthology, IEA based on rl (Dme)
- Coro1c (coronin 1C): implicated via orthology, IEA based on coro (Dme)
- Aldoart2 (aldolase 1 A, retrogene 2): implicated via orthology, IEA based on Aldo (Dme)
- Kif3b (kinesin family member 3B): implicated via orthology, IEA based on Klp68D (Dme)
- Aldoa (aldolase, fructose-bisphosphate A): implicated via orthology, IEA based on Aldo (Dme)
- Atxn2 (ataxin 2): implicated via orthology, IEA based on Atx2 (Dme)
- Taok1 (TAO kinase 1): implicated via orthology, IEA based on Tao (Dme)
- Doc2g (double C2-like domains, gamma): implicated via orthology, IEA based on Rph (Dme)
- Ppp4c (protein phosphatase 4, catalytic subunit): implicated via orthology, IEA based on Pp4-19C (Dme)
- Aldob (aldolase, fructose-bisphosphate B): implicated via orthology, IEA based on Aldo (Dme)
- Coro6 (coronin 6): implicated via orthology, IEA based on coro (Dme)
- Atxn2l (ataxin 2-like): implicated via orthology, IEA based on Atx2 (Dme)
- Coro1b (coronin 1B): implicated via orthology, IEA based on coro (Dme)
- Tufm (Tu translation elongation factor, mitochondrial): implicated via orthology, IEA based on mEFTu1 (Dme)

Identifier: DOID:0070515
Synonyms: 16p11.2 deletion syndrome; Proximal 16p11.2 microdeletion syndrome
Parent terms: is a chromosomal deletion syndrome; is a intellectual disability; is a autistic disorder
